# BLADDER DYSFUNCTION, AUTONOMIC, WITH IMPAIRED PUPILLARY REFLEX AND SECONDARY CAKUT

Organism: Homo sapiens
Source: Rat Genome Database disease ontology annotations
Evidence codes: IAGP association of genotype and phenotype

An autosomal recessive neurogenic disorder with onset in utero or early childhood. Affected individuals have impaired neuronal bladder and ureteral innervation causing coordination defects that result in secondary structural defects of the renal system, including hydronephrosis, vesicoureteral reflux (VUR), and small kidneys.

Genes annotated directly (1):
- CHRNA3 (cholinergic receptor nicotinic alpha 3 subunit): IAGP from ClinVar; IAGP from OMIM; IAGP from ClinVar PMID:25741868; 1 more

Identifier: DOID:9001213
Synonyms: acontractile detrusor; atony of urinary bladder; BAIPRCK
Parent terms: is a congenital anomalies of the kidney and urinary tract; is a autonomic neuropathy; is a abnormal pupillary function; is a neurogenic bladder
